# glucuronolactone reductase activity

Organism: Gallus gallus
Source: Gene Ontology annotations
Aspect: molecular function
Evidence codes: IEA electronic annotation

Catalysis of the reaction: L-gulono-1,4-lactone + NADP+ = D-glucurono-3,6-lactone + H+ + NADPH.

Genes annotated directly (1):
- AKR1A1 (aldo-keto reductase family 1 member A1): enables, IEA

Identifier: GO:0047941
Parent terms: is a oxidoreductase activity, acting on the CH-OH group of donors, NAD or NADP as acceptor
